Organism: Rattus norvegicus
Source: Gene Ontology annotations
Aspect: biological process
Evidence codes: IMP mutant phenotype

Genes annotated directly (5):
- Pdgfb (platelet derived growth factor subunit B): involved in, IMP PMID:15358192
- Myb (MYB proto-oncogene, transcription factor): involved in, IMP PMID:15534927
- Ddr2 (discoidin domain receptor tyrosine kinase 2): involved in, IMP PMID:23409069
- Mrtfa (myocardin related transcription factor A): involved in, IMP PMID:31928221
- Dicer1 (dicer 1 ribonuclease III): involved in, IMP PMID:24337369

GO term: positive regulation of hepatic stellate cell proliferation
Any process that activates or increases the frequency, rate or extent of hepatic stellate cell proliferation.
Identifier: GO:1904899
Synonyms: positive regulation of hepatic perisinusoidal cell proliferation; positive regulation of Ito cell proliferation; positive regulation of perisinusoidal cell proliferation; up regulation of hepatic perisinusoidal cell proliferation; up regulation of hepatic stellate cell proliferation; up regulation of Ito cell proliferation
Parent terms: is a positive regulation of fibroblast proliferation; is a regulation of hepatic stellate cell proliferation
Regulates: positively regulates hepatic stellate cell proliferation
